Organism: Homo sapiens
Source: Enrichr library DisGeNET
Set type: genes associated with a disease
Resource: https://www.disgenet.org

Genes (25):
- AP1S3 (adaptor related protein complex 1 subunit sigma 3)
- APOE (apolipoprotein E)
- CAMP (cathelicidin antimicrobial peptide)
- CARD14 (caspase recruitment domain family member 14)
- HLA-C (major histocompatibility complex, class I, C)
- HLA-DRB1 (major histocompatibility complex, class II, DR beta 1)
- IL17A (interleukin 17A)
- IL17D (interleukin 17D)
- IL19 (interleukin 19)
- IL1A (interleukin 1 alpha)
- IL1B (interleukin 1 beta)
- IL20 (interleukin 20)
- IL22 (interleukin 22)
- IL24 (interleukin 24)
- IL36RN (interleukin 36 receptor antagonist)
- IL6 (interleukin 6)
- MSMO1 (methylsterol monooxygenase 1)
- PIPOX (pipecolic acid and sarcosine oxidase)
- PSTPIP1 (proline-serine-threonine phosphatase interacting protein 1)
- SLC39A4 (solute carrier family 39 member 4)
- STAT2 (signal transducer and activator of transcription 2)
- TNF (tumor necrosis factor)
- TRAF3IP2 (TRAF3 interacting protein 2)
- TRPV3 (transient receptor potential cation channel subfamily V member 3)
- ZNF750 (zinc finger protein 750)

Set: Generalized pustular psoriasis
